prolactin receptor binding
Sus scrofa, Gene Ontology annotations

Binding to a prolactin receptor.

Identifier: GO:0005148
Parent terms: is a cytokine receptor binding
Aspect: molecular function
Evidence codes: IBA biological aspect of ancestor

Genes annotated directly (1):
- PRL (prolactin): enables, IBA
